microRNA set: GO0030288 outer membrane bounded periplasmic space
Species: Mus musculus
Database: miEAA, miRWalk GO mature

microRNAs (6):
- mmu-miR-15a-5p
- mmu-miR-223-3p
- mmu-miR-24-3p
- mmu-miR-301b-3p
- mmu-miR-34b-5p
- mmu-miR-9-5p
